Compound: PD226480
Species: Homo sapiens
Database: Probes & Drugs

Targets (5):
- KMT2A (lysine methyltransferase 2A): biochemical pActivity 4.8
- NOD1 (nucleotide binding oligomerization domain containing 1): biochemical pActivity 5.06; cellular pActivity 4.99
- NOD2 (nucleotide binding oligomerization domain containing 2): cellular pActivity 5.1
- RORC (RAR related orphan receptor C): biochemical pActivity 4.95
- TNF (tumor necrosis factor): biochemical pActivity 5.5
